# PMC10103953-media-8.xlsx-down-gene

Organism: Homo sapiens
Source: Enrichr library Rummagene signatures
Set type: gene sets mined from supplementary tables of open-access papers
Resource: https://rummagene.com/

Labelled down (889):
AAK1, AARS1, ABHD5, ABI1, ABLIM1, ACADSB, ACBD3, ADAM17, ADK, ADPRS, AEN, AFF4, AGR2, AHI1, AIMP1, AKAP17A, AKAP17BP, AKAP9, AKTIP, ALCAM, ALG2, ALKBH7, ANG, ANKRD10, ANKRD11,
ANKRD12, AP1AR, APOD, APOL6, ARCN1, ARF1, ARF4, ARFGAP3, ARFIP2, ARGLU1, ARHGEF2, ARHGEF38, ARID5A, ARL1, ARL4A, ARL8B, ARMCX3, ARMCX6, ASNS, ASPHD1, ATF2, ATF3, ATF4, ATF6, ATG101,
ATG3, ATP8B1, ATXN1, ATXN2L, AZI2, BAG1, BBC3, BCAS2, BET1, BEX1, BEX2, BEX4, BFAR, BHLHE40, BLOC1S6, BNIP2, BNIP3, BNIP3L, BOD1, BOD1L1, BOD1L2, BPNT2, BRD1, BRD2, BRD4,
BRWD1, BSDC1, BTBD7, BTG1, BUB3, CALCOCO2, CALR, CALU, CAMLG, CAMTA2, CANX, CAPN7, CAPN8, CARS1, CAST, CAT, CBX4, CCDC174, CCDC186, CCDC47, CCDC50, CCDC59, CCNB1IP1, CCNL1, CCPG1,
CD44, CD55, CD99, CDC37L1, CDC42EP1, CDK13, CDK2AP2, CDV3, CDYL, CEBPB, CEBPG, CEBPZ, CEP57, CERS4, CGGBP1, CHAC1, CHD2, CHD9, CHIC2, CHMP2B, CHMP4B, CHMP4BP1, CHORDC1, CHP1, CHPF,
CHTOP, CIRBP, CIRSR, CISD2, CKAP4, CKS1B, CLEC11A, CLIC4, CLINT1, CLIP1, CLK1, CLK3, CNBP, COBL, COG3, COPA, COPB1, COPB2, COPE, COPG1, COQ10B, COX19, COX7A2L, CPEB2, CPEB4,
CRB3, CREB3, CREBRF, CREBZF, CRELD2, CRY1, CSGALNACT2, CSNK1A1, CSNK2A1, CSNK2A3, CSRNP1, CTAGE1, CTAGE15, CTAGE4, CTAGE6, CTAGE8, CTAGE9, CTDSPL2, CTNNAL1, CTU1, CWC25, CYCS, CYLD, CYP51A1, DAAM1,
DAP, DAPK3, DDIT3, DDIT4, DDOST, DDX10, DDX17, DDX18, DDX21, DDX3X, DDX50, DEDD2, DEK, DENND4A, DERL2, DESI2, DHX36, DNAJB11, DNAJB2, DNAJB9, DNAJC1, DNAJC10, DNAJC12, DNAJC3, DST,
DUSP1, DUSP10, DUSP14, DUSP16, DUSP8, ECH1, ECSIT, EDEM1, EDF1, EEF1D, EEF2, EEF2K, EFL1, EFNA1, EHD4, EHF, EIF1, EIF1B, EIF2A, EIF2AK3, EIF2S2, EIF2S3, EIF2S3B, EIF3J, EIF4B,
EIF4EBP1, EIF4G3, EIF5, ELF1, EMC2, EMD, EPB41, EPC1, EPRS1, EPS8L1, ERG28, ERLEC1, ERN1, ERO1A, ERP29, ERP44, ERRFI1, ESRP1, EXOSC1, EXOSC8, EXPH5, FAM110B, FAM133A, FAM133B, FAM174B,
FAM177A1, FAM241A, FAM3B, FAR1, FBXO32, FBXO42, FDPS, FEM1B, FEM1C, FICD, FKBP11, FKBP14, FKBP2, FNBP4, FNDC3A, FNIP1, FNTA, FOSL2, FRMD4B, FSIP1, FTH1, FTL, FYRD1, GABARAPL1, GABARAPL3,
GADD45A, GADD45B, GADD45G, GATAD2A, GCC2, GCLC, GCLM, GDF15, GEM, GFPT1, GGA2, GGNBP2, GHITM, GLCCI1, GMPPB, GNAI3, GNL3, GOLGA2, GOLGA4, GOLGA5, GOLGB1, GOLPH3L, GOLT1B, GORASP2, GOT1,
GPANK1, GPAT3, GPBP1L1, GPCPD1, GPD1L, GPR108, GPT, GPT2, GTF2F2, GTPBP2, H1-0, H2AC25, H2BC5, HAX1, HBEGF, HBP1, HDLBP, HECTD1, HERC4, HERPUD1, HILPDA, HINT2, HK2, HM13, HMGA1,
HMGCR, HMGCS1, HMOX1, HNRNPA0, HNRNPC, HNRNPCL1, HNRNPCL2, HNRNPCL4, HOMER2, HOOK1, HOOK2, HSP90B1, HSP90B2P, HSPA13, HSPA5, HSPA9, HSPD1, HYI, HYOU1, IARS1, IBTK, ICA1, IFIH1, IFRD1, IFT20,
IGBP1, IGBP1C, IKZF5, ILF2, INSIG1, INSIG2, INTS6, IRF1, IRS2, ISCA1, ISG20, ITGAV, ITPKC, JAK1, JDP2, JMJD1C, JOSD1, JUN, JUND, KAT6B, KCMF1, KDELR1, KDELR2, KIAA0040, KIAA1217,
KIF16B, KIF5B, KLF4, KLF6, KLHL21, KLHL24, KMT2A, KPNA4, KRT16, LARP1B, LARP6, LDAF1, LDLR, LENG1, LENG8, LGALSL, LITAF, LMAN1, LMAN2, LMO4, LNX2, LPIN1, LRIF1, LRRC59, LRRFIP1,
LRRFIP2, LTN1, LURAP1L, LYSMD3, LZTFL1, MACF1, MAF1, MAFF, MAFG, MAFK, MAGT1, MANBAL, MANF, MAP1LC3B, MAP1LC3B2, MAP2K1, MAP4, MAPK6, MARCHF3, MAX, MBNL2, MCFD2, MCUB, MCUR1, MED10,
MED19, MED8, MIA2, MIA3, MICALL2, MIER1, MIOS, MIPOL1, MKNK2, MLEC, MOB2, MOK, MORF4L2, MPHOSPH10, MPHOSPH8, MRPL49, MRPS10, MRPS6, MSMO1, MT-ATP6, MT-ATP8, MT-CO1, MT-CO2, MT-CYB, MT-ND1,
MT-ND2, MT-ND4, MT-ND4L, MT-ND5, MT1X, MT2A, MTDH, MTFR1, MTHFD2, MVD, MXD1, MYDGF, MYO5C, N4BP1, N4BP2L2, N4BP3, NAA50, NAMPT, NANS, NAPA, NARS1, NDUFAF2, NEBL, NEDD4, NEDD4L,
NEU1, NFE2L1, NFE2L2, NFKBIA, NFKBIB, NFKBIL1, NIBAN1, NKAPD1, NKTR, NMI, NOL7, NOP53, NOP58, NR1D2, NRARP, NRBF2, NSRP1, NTN4, NUB1, NUCB2, NUMB, NUPR1, NXT1, OBP2A, OBP2B,
OFD1, OGA, OGT, OS9, OSBP, OSBPL1A, OSBPL2, OSER1, OSTC, P4HB, PABPC1, PABPC3, PAK1, PARD6B, PARP2, PBRM1, PCDH1, PCK2, PCMTD1, PDCD4, PDCD7, PDIA3, PDIA4, PDIA5, PDIA6,
PDLIM4, PDRG1, PEA15, PELO, PFDN1, PFDN2, PGM3, PGRMC2, PHACTR4, PHF1, PHF20L1, PHGDH, PHLDA2, PIK3C2A, PIM3, PIP4P1, PITX1, PJA2, PKN2, PLCG2, PLEKHF2, PLPP5, PMAIP1, PMEPA1, PMM2,
PNPLA2, PNPLA8, PNRC1, PNRC2, POLR1F, PPIB, PPIF, PPIG, PPP1CB, PPP1R15A, PPP1R2, PPP1R2B, PPP1R2P1, PPP2R2A, PQBP1, PREB, PRELID3B, PRP4K, PRPSAP2, PRRC1, PRSS16, PRSS22, PRSS8, PRXL2C, PSAP,
PSAT1, PSME4, PTP4A1, PWWP2A, PYCR1, RAB10, RAB18, RAB1A, RAB22A, RAB40A, RAB40AL, RAB40B, RAB5A, RAB9A, RABAC1, RABGGTB, RAD23B, RALA, RALGPS2, RASEF, RASSF1, RB1CC1, RBBP4, RBCK1, RBFA,
RBL2, RBM26, RBM39, RBMX2, RCC2, REL, RHOQ, RHOV, RIOK3, RIPK2, RMND5A, RNF10, RNF114, RNF149, RNF169, RNF187, RNF19A, RNF223, RNF6, RNMT, RORC, RP9, RPAIN, RPN1, RPN2,
RPS27, RRAGC, RRBP1, RSF1, RSL1D1, RSL24D1, RSRC2, RTCB, RTN3, SARAF, SARNP, SBDS, SC5D, SCFD1, SDC4, SDCBP2, SDF2L1, SEC11C, SEC13, SEC16A, SEC22B, SEC23B, SEC24A, SEC24D, SEC31A,
SEC61A1, SEC61G, SEC63, SEL1L, SELENOF, SELENOK, SELENOP, SELENOS, SEPHS2, SERP1, SESN2, SETD5, SETD7, SEZ6L2, SF3A2, SF3B2, SF3B5, SGF29, SH3BGR, SH3BP5, SH3GLB1, SH3YL1, SHMT2, SHOC2, SHTN1,
SIAH2, SIRAL2, SIRT1, SIRT2, SLC1A4, SLC1A5, SLC25A36, SLC2A1, SLC30A1, SLC35B1, SLC38A1, SLC38A2, SLC39A7, SLC3A2, SLC44A1, SLC50A1, SLC52A1, SLC52A2, SLC7A1, SLC7A11, SLC7A8, SLC9A1, SLC9D1, SLK, SLU7,
SMARCA2, SMCO4, SMG1, SNIP1, SNRPN, SNURF, SNW1, SNX9, SON, SP100, SPAG9, SPATA13, SPCS2, SPCS3, SPIRE1, SPNS2, SPOPL, SPSB3, SPTLC2, SPTY2D1, SQLE, SQSTM1, SREBF2, SREK1, SREK1IP1,
SRGAP1, SRP19, SRP54, SRP68, SRP72, SRPRA, SRPRB, SRRM2, SRSF11, SSR1, SSR2, SSR3, STC2, STK40, STT3A, STT3B, STX3, STX5, SUCO, SUN1, SURF4, SVIL, SYF2, SYVN1, TAF1D,
TARS1, TASOR2, TAX1BP1, TBC1D4, TCEA1, TCEAL9, TCF12, TCP11L2, TDG, TERF2IP, TFDP2, TFG, TGIF1, THG1L, THRAP3, THUMPD1, THUMPD3, TIMM10B, TIMM17A, TIMM44, TKT, TLCD5, TM9SF3, TMED10, TMED2,
TMED5, TMED7, TMED7-TICAM2, TMED9, TMEM106B, TMEM125, TMEM184A, TMEM214, TMEM258, TMEM263, TMEM39A, TMEM41B, TMEM45B, TMEM87A, TMF1, TMOD3, TNFRSF12A, TNFSF10, TNIP1, TOM1L1, TOP1, TOX3, TOX4, TPD52, TPD52L1,
TPPP3, TRA2A, TRA2B, TRABD, TRAM1, TRIB1, TRIB3, TRIM27, TRIM29, TRIP11, TSC22D1, TSPYL2, TSSC4, TULP3, TXNRD1, UACA, UBA5, UBALD1, UBAP1, UBC, UBE2B, UBE2D3, UBE2H, UBE2Z, UBL3,
UBXN1, UBXN4, UCHL3, UFM1, UNC5B, UPF2, UPF3B, UQCC4, USO1, USP1, USP12, USP16, USP3, USP36, USP47, UVRAG, VAV3, VEGFA, VPS36, VPS4B, VSIG10L2, WARS1, WASF2, WBP2, WBP4,
WDFY2, WDR33, WDR43, WDR45, WEE1, WHAMM, WIPI1, WSB1, XPC, XPOT, YARS1, YIPF4, YIPF5, YKT6, YME1L1, YPEL5, YTHDC1, ZBTB21, ZBTB43, ZC3H13, ZC3H15, ZC3H7A, ZCCHC7, ZFAND1, ZFAND2A,
ZFAND3, ZFAND5, ZFP36, ZFPL1, ZFR, ZMYM5, ZNF22, ZNF24, ZNF292, ZNF622, ZNF791, ZRANB2, ZRSR2, ZRSR2P1

Study: PMC10103953
